Organism: Xenopus tropicalis
Source: Gene Ontology annotations
Aspect: molecular function
Evidence codes: IBA biological aspect of ancestor; IEA electronic annotation

Genes annotated directly (2):
- mbp (myelin basic protein): enables, IEA
- ncmap (non-compact myelin associated protein): enables, IEA

Genes annotated directly: enables, IBA (9):
- cmtm8 (CKLF-like MARVEL transmembrane domain containing 8)
- gpm6b (glycoprotein M6B)
- LOC100135389
- LOC100494563 (myelin and lymphocyte protein)
- mal (mal, T cell differentiation protein)
- mal.3 (mal, T cell differentiation protein gene 3)
- mal2 (mal, T cell differentiation protein 2)
- pllp (plasmolipin)
- plp1 (proteolipid protein 1)

GO term: structural constituent of myelin sheath
The action of a molecule that contributes to the structural integrity of the myelin sheath of a nerve.
Identifier: GO:0019911
Parent terms: is a structural molecule activity
